GO term: lateral sprouting involved in mammary gland duct morphogenesis
Species: Mus musculus
Database: Gene Ontology annotations
Description: The process in which a branch forms along the side of a mammary duct.
Identifier: GO:0060599
Synonyms: mammary gland duct secondary branching
Parent terms: is a lateral sprouting from an epithelium; part of branching involved in mammary gland duct morphogenesis
Aspect: biological process
Evidence codes: IDA direct assay; IMP mutant phenotype

Genes annotated directly (2):
- Ar (androgen receptor): acts upstream of or within, IMP PMID:14676301
- Wnt5a (WNT family member 5A): acts upstream of or within, IDA PMID:17898001
